Set: regulation of interleukin-17 production
Species: Homo sapiens
Database: Harmonizome dataset GO Biological Process Annotations 2023
Description: Any process that modulates the frequency, rate, or extent of production of any member of the interleukin-17 family of cytokines. (Gene Ontology, GO_0032660)
Link: http://amigo.geneontology.org/amigo/term/GO_0032660
Set type: biological process
Association: gene-biological process associations from curated gene annotations
Measurement: association by literature curation

Genes (35):
SPHK1, PRNP, VSIR, OSM, IL12A, TYK2, MYD88, NR1H4, IL21, ZBTB7B, LY9, TGFB1, IL23A, TNFSF4, IL18, DDIT3, CARD9, NOD2, IL12B, PRKCQ, TLR4, IL15, PHB1, CCL1, JAK2,
IFNG, NCKAP1L, IL2, FOXP3, SLAMF6, IL36RN, SLC7A5, IL6, IL23R, RFTN1
